ICD10:M25
Homo sapiens, DISEASES (Jensen lab), knowledge channel; confidence from 1 to 5

Genes annotated directly (2):
- EXT1 (exostosin glycosyltransferase 1): confidence 5, MedlinePlus | confidence 4, UniProtKB-KW
- EXT2 (exostosin glycosyltransferase 2): confidence 5, MedlinePlus | confidence 4, UniProtKB-KW
